Organism: Mus musculus
Source: Mouse Genome Informatics, Mammalian Phenotype annotations of single-gene genotypes

Genes whose perturbation gives this phenotype (25):
- Agbl4 (ATP/GTP binding protein-like 4): Agbl4<Tn(pb-Act-RFP)1.080115015-HRAZhu>/Agbl4<Tn(pb-Act-RFP)1.080115015-HRAZhu> PMID:26829768
- Agbl5 (ATP/GTP binding protein-like 5): Agbl5<em1Zfa>/Agbl5<em1Zfa> PMID:26829768
- Cgas (cyclic GMP-AMP synthase): Cgas<tm1a(EUCOMM)Hmgu>/Cgas<tm1a(EUCOMM)Hmgu> PMID:23989956
- Diaph1 (diaphanous related formin 1): Diaph1<M1Btlr>/Diaph1<M1Btlr>
- Flt3 (FMS-like tyrosine kinase 3): Flt3<m1Btlr>/Flt3<m1Btlr> PMID:20457904
- Foxn1 (forkhead box N1): Foxn1<nu>/Foxn1<nu> PMID:1287512
- Hcfc2 (host cell factor C2): Hcfc2<fkls>/Hcfc2<fkls> PMID:28970238
- Ifnar1 (interferon (alpha and beta) receptor 1): Ifnar1<tm1Agt>/Ifnar1<tm1Agt> PMID:9687534
- Ifng (interferon gamma): Ifng<tm1Ts>/Ifng<tm1Ts> PMID:7561104
- Ifngr1 (interferon gamma receptor 1): Ifngr1<tm1Agt>/Ifngr1<tm1Agt> PMID:9687534
- Il15 (interleukin 15): Il15<tm1Imx>/Il15<tm1Imx> PMID:15767447
- Il36g (interleukin 36G): Il36g<tm1Lex>/Il36g<tm1Lex> PMID:31578266
- Kcnj8 (potassium inwardly-rectifying channel, subfamily J, member 8): Kcnj8<sltr>/Kcnj8<sltr> PMID:16688530; Kcnj8<gnite>/Kcnj8<gnite> PMID:16688530; Kcnj8<slmbr>/Kcnj8<slmbr> PMID:16688530
- Msr1 (macrophage scavenger receptor 1): Msr1<tm1Csk>/Msr1<tm1Csk> PMID:9069289
- Prf1 (perforin 1 (pore forming protein)): Prf1<m1Btlr>/Prf1<m1Btlr>
- Rnf144a (ring finger protein 144A): Rnf144a<em1Smoc>/Rnf144a<em1Smoc> PMID:37955227
- Slfn2 (schlafen 2): Slfn2<m1Btlr>/Slfn2<m1Btlr> PMID:20190759
- Sting1 (stimulator of interferon response cGAMP interactor 1): Sting1<gt>/Sting1<gt> PMID:23989956
- Tlr9 (toll-like receptor 9): Tlr9<M1Btlr>/Tlr9<M1Btlr> PMID:14993594
- Trim14 (tripartite motif-containing 14): Trim14<em1Rfw>/Trim14<em1Rfw> PMID:27666593
- Trim41 (tripartite motif-containing 41): Trim41<tm1Caox>/Trim41<tm1Caox> PMID:33640899
- Tyk2 (tyrosine kinase 2): Tyk2<tm1Biat>/Tyk2<tm1Biat> PMID:16148148
- Usp20 (ubiquitin specific peptidase 20): Usp20<em1Dalin>/Usp20<em1Dalin> PMID:30814308
- Zcchc3 (zinc finger, CCHC domain containing 3): Zcchc3<em1Hbsh>/Zcchc3<em1Hbsh> PMID:30135424
- Zdhhc1 (zinc finger, DHHC domain containing 1): Zdhhc1<tm1Yyiw>/Zdhhc1<tm1Yyiw> PMID:25299331

Phenotype: increased susceptibility to Herpesvirales infection induced morbidity/mortality
increased likelihood that an organism will display the expected moribund state caused by a Herpesvirales infection or from components of or toxins produced by a virus from this Order
Identifier: MP:0031026
Synonyms: decreased resistance to Herpesvirales infection induced morbidity/mortality; increased sensitivity to Herpesvirales infection induced morbidity/mortalit
Parent terms: is a increased susceptibility to viral infection induced morbidity/mortality; is a increased susceptibility to Herpesvirales infection
